Organism: Homo sapiens
Source: Enrichr library Virus-Host PPI P-HIPSTer 2020
Set type: human proteins that interact, or are predicted to interact, with a virus or viral protein
Resource: http://phipster.org/

Genes (37):
- APP (amyloid beta precursor protein)
- ATM (ATM serine/threonine kinase)
- BAD (BCL2 associated agonist of cell death)
- BAG3 (BAG cochaperone 3)
- BAK1 (BCL2 antagonist/killer 1)
- BBC3 (BCL2 binding component 3)
- BRCA1 (BRCA1 DNA repair associated)
- CD8A (CD8 subunit alpha)
- EGFR (epidermal growth factor receptor)
- ELAVL1 (ELAV like RNA binding protein 1)
- EP300 (EP300 lysine acetyltransferase)
- ESR1 (estrogen receptor 1)
- GRB2 (growth factor receptor bound protein 2)
- HSPA5 (heat shock protein family A (Hsp70) member 5)
- MDM2 (MDM2 proto-oncogene)
- NPM1 (nucleophosmin 1)
- PAICS (phosphoribosylaminoimidazole carboxylase and phosphoribosylaminoimidazolesuccinocarboxamide synthase)
- PCNA (proliferating cell nuclear antigen)
- PTK2 (protein tyrosine kinase 2)
- PTK2B (protein tyrosine kinase 2 beta)
- RAD23B (RAD23 nucleotide excision repair protein B)
- RB1 (RB transcriptional corepressor 1)
- RBL1 (RB transcriptional corepressor like 1)
- RBL2 (RB transcriptional corepressor like 2)
- SFN (stratifin)
- SMAD3 (SMAD family member 3)
- SRC (SRC proto-oncogene, non-receptor tyrosine kinase)
- STAT1 (signal transducer and activator of transcription 1)
- STAT3 (signal transducer and activator of transcription 3)
- UBC (ubiquitin C)
- VCAM1 (vascular cell adhesion molecule 1)
- YWHAB (tyrosine 3-monooxygenase/tryptophan 5-monooxygenase activation protein beta)
- YWHAE (tyrosine 3-monooxygenase/tryptophan 5-monooxygenase activation protein epsilon)
- YWHAG (tyrosine 3-monooxygenase/tryptophan 5-monooxygenase activation protein gamma)
- YWHAH (tyrosine 3-monooxygenase/tryptophan 5-monooxygenase activation protein eta)
- YWHAQ (tyrosine 3-monooxygenase/tryptophan 5-monooxygenase activation protein theta)
- YWHAZ (tyrosine 3-monooxygenase/tryptophan 5-monooxygenase activation protein zeta)

Set: Yaba monkey tumor virus hypothetical protein
